Organism: Homo sapiens
Source: ChEA3 tissue library, colon
Content: genes co-expressed with the factor in samples of this tissue

Co-expressed genes (300):
HCRTR1, RELN, MMRN1, ABCA4, BMX, AFAP1L1, FLT4, TIE1, PDE2A, VWF, P4HA3, DOCK9, LDB2, PIEZO2, TBX1, ZNF521, EFEMP1, PLSCR4, GPRC5B, VWFP1, KLHL4, SLC2A12, RHOJ, SLC30A3, TMEM235,
TM4SF18, COL4A2, CDH13, MYCT1, ITGB3, ANGPT2, CASP12, AC112198.1, KDR, CDH5, ELAPOR2, ESM1, GIPC3, GNG11, NID1, RPS6KA2, THSD1, OPN1LW, PEAR1, ERG, NRG3, ROBO4, PECAM1, PODXL, TAL1,
KCTD12, BMP6, NTN4, FGD5, ECSCR, TSPAN18, EXOC6, DIPK2B, TGFBR2, CAVIN2, CLEC4M, FBXL7, COL4A1, ART4, TSPAN9, HOXD9, IL6ST, MYH10, GRAPL, PKHD1L1, CYP26C1, RPL13AP5, LRRC70, CYP2AC1P, EXOC3L1,
OR1L8, RAPGEF4, ALDH1A1, CSGALNACT1, PLXND1, KCNIP1, CALCRL, TDRD10, SHROOM4, NRN1, LAMB2, HSPG2, FAR2P2, MID2, PSG8, PRCP, MOV10L1, TCF7L1, GIMAP8, CETP, GJA1, CYB5R3, LEPR, PCDHGB7, GLRB,
QRFPR, GPIHBP1, EPAS1, NRP2, CCDC188, TIPE3, SELENON, ALPK3, TCF4, CNN3, CH17-296N19.1, RP11-693N9.2, ZDHHC14, HYAL2, HECW2, SHE, OTOF, EDNRB, LAMP3, CNTNAP3P2, SULT1C4, ARAP3, ENTREP1, SMCO3, DOCK4,
DOCK6, PDPN, RP11-599J14.2, THBS1, BEND3P2, TNFAIP1, GRAP, SMYD2, TEAD2, LRCOL1, HHIP, DNAJC5G, NDRG4, CDK2AP2P2, APLP2, MYLK2, PPFIBP1, LAMA4, ANKRD55, CD34, GRB10, PCDH12, TRPV4, SPHK1, CRIM1,
KIF17, MRGPRX4, PDGFB, S1PR1, HERC2P2, NUAK1, ARHGEF15, SEMA3G, ST6GALNAC3, TIMP3, PPP1R16B, TEK, RP11-82H13.2, RASIP1, ADRB1, GALNT18, SIRPA, OPN1MW2, WSB1, BCL6B, SDC3, ARHGEF28, VIM, ABLIM3, HNRNPUP1,
RP11-459D22.1, HMGN2P15, EGFL7, A4GALT, ADGRL4, GPAA1P1, ANKRD1, HOXD4, SCN5A, SHC1, RASGRF2, EPHB4, HERC2P3, MPDZ, DIPK1B, TGFB2, TLR4, MRPL50P2, WFS1, FLRT2, LRRC32, AC255361.1, FLI1, ENG, AC073621.2,
PXDN, RP11-1012A1.7, FTH1P15, PIR, RP11-740N7.4, SLC16A13, DNAJB4, ARMCX2, CARD6, MRC1, CD99L2, TXNDC5, ZNF541, CTD-2224J9.8, L3MBTL3, TRIM54, SNCA, WWTR1, MFAP2, GARRE1, LYVE1, PCDHGA9, ARHGAP31, AC009336.19, NTAN1,
PCDHGB2, USP13, EDN1, KIF3C, PTGER4P2, ARHGAP23, ECE1, LMO2, TFPI, TMEM255B, PREX2, ADGRF5, NFIB, RP11-142C4.4, GASK1B, CTD-3148I10.9, HTR1B, COX6A1P2, RP11-101E5.7, FZD4, AC004837.3, SEC14L1, SLC41A3, PXDC1, RP11-435F17.3,
PCDHGA11, SASH1, RTL8B, NLGN4Y, U82695.9, RP11-748H22.1, MSMP, ISY1-RAB43, ANKRD33, FOXC2, VAT1, ARHGEF7, PAPLN, EMCN, ADCY4, PLCG1, RP11-51F16.8, CYP26A1, ZC3H7B, SNED1, PLS3, RP11-322E11.6, CTD-2207O23.10, PCDHGA4, DCHS1,
TLL1, LDOC1, JUP, LRRC8A, UAP1L1, KANK3, ATF6, CCM2L, RAMP3, BACE2, PLA2G4C, PLXNA2, RAB11FIP5, TIPE1, PARVB, APP, HOMER3, CNTNAP1, SRGAP2D, ELK3, ADGRF5P2, CIMAP1D, E2F6P1, GIMAP5, SEPTIN5

Transcription factor: PROX1 (prospero homeobox 1)
